# PMC6753603 F2

Organism: Homo sapiens
Source: Enrichr library PFOCR Pathways 2023
Set type: genes read from a pathway figure of a published paper
Resource: https://pfocr.wikipathways.org/

Genes (11):
- NF1 (neurofibromin 1)
- TSC1 (TSC complex subunit 1)
- ALK (ALK receptor tyrosine kinase)
- MTOR (mechanistic target of rapamycin kinase)
- PTEN (phosphatase and tensin homolog)
- FGFR3 (fibroblast growth factor receptor 3)
- FGFR2 (fibroblast growth factor receptor 2)
- BRAF (B-Raf proto-oncogene, serine/threonine kinase)
- FGFR1 (fibroblast growth factor receptor 1)
- TSC2 (TSC complex subunit 2)
- RET (ret proto-oncogene)

Study: PMC6753603
